Relations of Homo sapiens RPS19 in MSigDB transcription factor motif sets, through Pathway Commons

RPS19 has its expression controlled by ALX1; CEBPA; E2F1; IRF1; MAX; MYC; POU2F1; REL; RELA; SP1; TBP; TFDP1; TP53; TRAF4.